# pronuclear migration defective early emb WBPhenotype:0001152

Organism: Caenorhabditis elegans
Source: WormEnrichr library RNAi Phenotypes WormBase 2018
Set type: genes associated with a phenotype

Genes (47):
arp-1 atad-3 ben-1 cap-2 cdk-1 cul-3 dhc-1 dlc-1 dli-1 dnc-1 dnc-2 dnc-4 dnc-5 dyci-1 dyrb-1 gpb-1 gpc-2 let-754 let-99 lis-1 mbk-2 mec-12 mec-7 mel-28 nud-1
pfd-2 pfd-3 pfd-5 pll-1 pola-1 pole-3 rbx-1 sep-1 spd-5 T16G12.1 tac-1 tba-1 tba-2 tba-4 tbb-1 tbb-2 tbb-4 txdc-9 ubc-12 unc-37 Y19D2B.1 zyg-9
